GO term: negative regulation of JUN kinase activity
Species: Mus musculus
Database: Gene Ontology annotations
Description: Any process that stops, prevents, or reduces the frequency, rate or extent of JUN kinase activity.
Identifier: GO:0043508
Synonyms: down regulation of JNK activity; down-regulation of JNK activity; downregulation of JNK activity; negative regulation of JUNK activity
Parent terms: is a negative regulation of MAP kinase activity; is a regulation of JUN kinase activity; is a negative regulation of JNK cascade
Aspect: biological process
Evidence codes: IBA biological aspect of ancestor; IDA direct assay; IGI genetic interaction; IMP mutant phenotype; ISO sequence orthology; ISS sequence or structural similarity

Genes annotated directly (12):
- Dnaja1 (DnaJ heat shock protein family (Hsp40) member A1): involved in, ISS; ISO
- Sfrp2 (secreted frizzled-related protein 2): acts upstream of or within, IGI with Sfrp5 (negatively regulates JUN kinase activity) PMID:19300477; IGI with Sfrp1 (negatively regulates JUN kinase activity) PMID:19300477
- Sfrp1 (secreted frizzled-related protein 1): acts upstream of or within, IGI with Sfrp2 (negatively regulates JUN kinase activity) PMID:19300477; IGI with Sfrp5 (negatively regulates JUN kinase activity) PMID:19300477
- Sfrp5 (secreted frizzled-related sequence protein 5): acts upstream of or within, IGI with Sfrp2 (negatively regulates JUN kinase activity) PMID:19300477; IGI with Sfrp1 (negatively regulates JUN kinase activity) PMID:19300477
- Hipk3 (homeodomain interacting protein kinase 3): involved in, IMP PMID:11034606
- Trp73 (transformation related protein 73): acts upstream of or within, IDA PMID:15483136
- Nppa (natriuretic peptide type A): involved in, ISO
- Ptpn22 (protein tyrosine phosphatase, non-receptor type 22 (lymphoid)): involved in, ISO
- Dusp10 (dual specificity phosphatase 10): acts upstream of or within, IMP PMID:15306813
- Aida (axin interactor, dorsalization associated): acts upstream of or within, IDA PMID:17681137; IMP PMID:17681137; ISO PMID:17681137 | involved in, IBA
- Mapk8ip1 (mitogen-activated protein kinase 8 interacting protein 1): involved in, ISS; ISO
- Pdcd4 (programmed cell death 4): involved in, ISS
